Organism: Homo sapiens
Source: Probes & Drugs

Targets (4):
- PRKCA (protein kinase C alpha): biochemical pActivity 5.82
- ABL1 (ABL proto-oncogene 1, non-receptor tyrosine kinase): biochemical pActivity 5.51
- CDK1 (cyclin dependent kinase 1): biochemical pActivity 6.17
- EGFR (epidermal growth factor receptor): biochemical pActivity 8.3; cellular pActivity 6.1

Compound: PD082383
